Organism: Mus musculus
Source: MSigDB 2026.2.Mm, Mammalian Phenotype Ontology

Members (35):
Abcg5 Add1 Ank1 C3 Cd47 Cd59b Epb41 Fcer1g Fcgr1 Fcgr3 Foxo3 H2-Ab1 Hba-a1 Hk1 Il2 Il2ra Il2rb Lat Lcat Ldha Nfe2l2 Nmnat3 Pklr Prdx1 Prdx2
Prkaa1 Prkab1 Prkag1 Slc20a1 Slc4a1 Slfn14 Spta1 Sptb Tpi1 Uros

Gene list: MP_HEMOLYTIC_ANEMIA
deficiency of red cells resulting from an increased rate of erythrocyte destruction
Exact source: MP:0001585
